Organism: Mus musculus
Source: Gene Ontology annotations
Aspect: biological process
Evidence codes: ISO sequence orthology

Genes annotated directly (1):
- Cxcr2 (C-X-C motif chemokine receptor 2): involved in, ISO

Further genes annotated to more specific terms (10):
Hes1, Pax2, Pax8, Wnt9b, Lgr4, Wnt4, Sox9, Hes5, Sox8, Pkd1

GO term: metanephric tubule morphogenesis
The process in which the anatomical structures of a metanephric tubule are generated and organized from an epithelium. A metanephric tubule is an epithelial tube that is part of the metanephros.
Identifier: GO:0072173
Parent terms: is a epithelial tube morphogenesis; part of metanephric tubule development
Child terms with annotated genes: metanephric tubule formation (6); metanephric nephron tubule morphogenesis (8)
